Gene list: thada
Species: Homo sapiens
Database: Harmonizome dataset GeneRIF Biological Term Annotations
Description: thyroid adenoma associated.  (NCBI Entrez Gene Database, 63892)
Set type: biological term
Association: gene-biological term associations from literature-supported statements describing functions of genes
Measurement: association by literature curation

Genes (21):
- DENND1A (DENN domain containing 1A)
- MEF2A (myocyte enhancer factor 2A)
- PPARG (peroxisome proliferator activated receptor gamma)
- NTN1 (netrin 1)
- FOXA2 (forkhead box A2)
- FAM241A (family with sequence similarity 241 member A)
- RPL21P7 (ribosomal protein L21 pseudogene 7)
- TCF7L2 (transcription factor 7 like 2)
- HHEX (hematopoietically expressed homeobox)
- COL8A1 (collagen type VIII alpha 1 chain)
- PAX7 (paired box 7)
- FILIP1L (filamin A interacting protein 1 like)
- NDUFC2 (NADH:ubiquinone oxidoreductase subunit C2)
- THADA (THADA armadillo repeat containing)
- RUNX1 (RUNX family transcription factor 1)
- NEUROG3 (neurogenin 3)
- RBFOX3 (RNA binding fox-1 homolog 3)
- GADD45G (growth arrest and DNA damage inducible gamma)
- FOXE1 (forkhead box E1)
- DCAF4L2 (DDB1 and CUL4 associated factor 4 like 2)
- CXCR4 (C-X-C motif chemokine receptor 4)
